response to salt stress
Arabidopsis thaliana, Gene Ontology annotations

Any process that results in a change in state or activity of a cell or an organism (in terms of movement, secretion, enzyme production, gene expression, etc.) as a result of a stimulus indicating an increase or decrease in the concentration of salt (particularly but not exclusively sodium and chloride ions) in the environment.

Identifier: GO:0009651
Synonyms: response to ionic osmotic stress; salinity response
Parent terms: is a response to osmotic stress
Child terms with annotated genes: hyperosmotic salinity response (62); hypotonic salinity response (2); response to cation stress (3); cellular response to salt stress (53)
Aspect: biological process
Evidence codes: IBA biological aspect of ancestor; IDA direct assay; IEA electronic annotation; IEP expression pattern; IGI genetic interaction; IMP mutant phenotype; TAS traceable author statement

Genes annotated directly (386):
- 5PTASE11: involved in, IEP PMID:21677096
- AATP1 (AAA-ATPase 1): involved in, IEP PMID:21359673
- ABA3: acts upstream of or within, IMP PMID:11549764
- ABCC5: acts upstream of or within, IMP PMID:14684837
- ABCG11: involved in, IDA PMID:17951461; IEA
- ABCG12: involved in, IDA PMID:17951461; IEA
- ABCG13: involved in, IDA PMID:17951461; IEA
- ABCG15 (ABC-2 type transporter family protein): involved in, IEA
- ABF2: acts upstream of or within, IEP PMID:16284313; IEP PMID:16463099 | involved in, IEA
- ABF3: acts upstream of or within, IEP PMID:16463099 | involved in, IEA
- ABF4: acts upstream of or within, IEP PMID:16463099 | involved in, IEA
- ABI5: acts upstream of or within, IEP PMID:11287670 | involved in, IEA
- ACD5: involved in, IDA PMID:38895612
- ACL: involved in, IEP PMID:30055263
- ACP5: acts upstream of or within, IMP PMID:28642782
- ADAP: acts upstream of or within, IMP PMID:19390821
- ADC1: acts upstream of or within, IMP PMID:15086823
- ADC2: acts upstream of or within, IMP PMID:15086823
- ADH1: involved in, IEP PMID:11987307; IEP PMID:18441225
- AHG2: acts upstream of or within, IMP PMID:16359390
- AIP3: involved in, IMP PMID:32396196
- AIRP2: acts upstream of or within, IMP PMID:28626006
- AKR4C8 (NAD(P)-linked oxidoreductase superfamily protein): acts upstream of or within, IEP PMID:19616008 | involved in, IEP PMID:19616008
- AL5: acts upstream of or within, IEP PMID:25619813
- ALDH10A8: acts upstream of or within, IMP PMID:21053011
- ALDH12A1: acts upstream of or within, IEP PMID:16377568
- ALDH3H1: acts upstream of or within, IEP PMID:15830124
- ALDH7B4: acts upstream of or within, IEP PMID:15830124
- ALG10: acts upstream of or within, IMP PMID:21707802
- AN: acts upstream of or within, IMP PMID:28659951
- ANN5 (annexin 5): acts upstream of or within, IEP PMID:16531057 | involved in, IBA; IEA
- ANN6: acts upstream of or within, IEP PMID:16531057 | involved in, IBA; IEA
- ANNAT1: acts upstream of or within, IEP PMID:16531057 | involved in, IBA; IEA
- ANNAT2: acts upstream of or within, IEP PMID:16531057 | involved in, IBA; IEA
- ANNAT3: acts upstream of or within, IEP PMID:16531057 | involved in, IBA; IEA
- ANNAT4: acts upstream of or within, IEP PMID:16531057 | involved in, IBA; IEA
- ANNAT7: acts upstream of or within, IEP PMID:16531057 | involved in, IBA; IEA
- ANNAT8 (annexin 8): acts upstream of or within, IEP PMID:16531057 | involved in, IBA; IEA
- ARCK1: acts upstream of or within, IEP PMID:22225700
- ARIA: acts upstream of or within, IEP PMID:15516505
- ARP1: acts upstream of or within, IMP PMID:23040517
- ASG1: acts upstream of or within, IEP PMID:22854180
- AT1G13930: acts upstream of or within, IMP PMID:18643972
- AT1G16850: acts upstream of or within, IMP PMID:17888165
- AT1G21610: involved in, IMP PMID:25600486
- AT1G22470 (uncharacterized protein): involved in, IEP PMID:33281837
- AT1G22882: acts upstream of or within, IEP PMID:31001913
- AT1G22885: involved in, IEP PMID:31001913
- AT1G22890: acts upstream of or within, IEP PMID:31001913 | involved in, IEP PMID:31001913
- AT1G30580 (GTP binding protein): involved in, IDA PMID:23550829; IEA
- AT1G31690: involved in, IMP PMID:28383668
- AT1G35210: involved in, IEP PMID:33281837
- AT1G47485: involved in, IEP PMID:24179096
- AT1G52050: involved in, IDA PMID:37789617
- AT1G52060: involved in, IDA PMID:37789617
- AT1G52070: involved in, IDA PMID:37789617
- AT1G55525: involved in, IEP PMID:41885540
- AT1G55760: acts upstream of or within, IMP PMID:31817461 | involved in, IBA
- AT1G55960: involved in, IEP PMID:36281762
- AT1G56060: involved in, IEP PMID:30701352
- AT1G59860: involved in, IDA PMID:11576425; IBA
- AT1G60130: involved in, IDA PMID:37789617
- AT1G62660: involved in, IEP PMID:19901034
- AT1G64460: involved in, IDA PMID:23323832
- AT1G65484: involved in, IEP PMID:31001913
- AT1G65486: involved in, IEP PMID:31001913
- AT1G65500: acts upstream of or within, IEP PMID:31001913 | involved in, IEP PMID:31001913
- AT1G71730: involved in, IEP PMID:17151888
- AT1G72240: involved in, IEP PMID:33281837
- AT1G73660: acts upstream of or within, IMP PMID:18299802
- AT1G76520 (Auxin efflux carrier family protein): involved in, IDA PMID:37487064
- AT2G03380: acts upstream of or within, IMP PMID:27994613
- AT2G16005: acts upstream of or within, IMP PMID:27044028
- AT2G18190: involved in, IEP PMID:16510518
- AT2G23110: involved in, IEP PMID:40474454
- AT2G23440: involved in, IEP PMID:24179096
- AT2G26190 (calmodulin-binding family protein): acts upstream of or within, IMP PMID:29951071
- AT2G35612: involved in, IEP PMID:24179096
- AT2G40700: acts upstream of or within, IMP PMID:30486488
- AT2G41870: involved in, IEP PMID:25289013
- AT2G45180: acts upstream of or within, IMP PMID:32454178
- AT2G45320: involved in, IMP PMID:37676421; IBA
- AT3G01560: involved in, IEP PMID:38324104
- AT3G05700: acts upstream of or within, IMP PMID:25218132
- AT3G06590: involved in, IEP PMID:24009530; IMP PMID:24009530
- AT3G06610: involved in, IMP PMID:35524486
- AT3G10930 (uncharacterized protein): acts upstream of or within, IMP PMID:28586470
- AT3G16940 (calmodulin-binding transcription activator): acts upstream of or within, IMP PMID:30894419
- AT3G23940: acts upstream of or within, IMP PMID:25399005
- AT3G24860: acts upstream of or within, IEP PMID:29420810
- AT3G27550: involved in, IMP PMID:31359042
- AT3G28600: involved in, IEP PMID:16510518
- AT3G28610: involved in, IEP PMID:16510518
- AT3G32980: involved in, IEP PMID:34276718
- AT3G46930: acts upstream of or within, IMP PMID:26222830
- AT3G49190: involved in, IEP PMID:30729606
- AT3G49210: involved in, IEP PMID:30729606
- AT3G50940: involved in, IEP PMID:16510518
- AT3G51390: involved in, IMP PMID:23482856
- AT3G57480: acts upstream of or within, IMP PMID:29194659
- AT3G57540: involved in, IEP PMID:25289013
- AT3G62260: acts upstream of or within, IDA PMID:32877013
- AT4G11393: acts upstream of or within, IMP PMID:27095402
- AT4G16830: involved in, IEP PMID:25783413
- AT4G17410: involved in, IMP PMID:27676073
- AT4G20310: acts upstream of or within, IMP PMID:20876872
- AT4G20350: involved in, IEP PMID:32933187; IMP PMID:32933187
- AT4G26630: acts upstream of or within, IMP PMID:25387881 | involved in, IEP PMID:25387881
- AT4G29200: acts upstream of or within, IEP PMID:31889067
- AT4G29920: acts upstream of or within, IMP PMID:26603028
- AT4G35985: involved in, IEP PMID:24260266
- AT4G35987: involved in, IEP PMID:24260266
- AT5G04500: acts upstream of or within, IMP PMID:29760197
- AT5G05100: acts upstream of or within, IMP PMID:31521214
- AT5G05300: acts upstream of or within, IMP PMID:28586470
- AT5G08520: involved in, IEP PMID:26243618
- AT5G08760: involved in, IEP PMID:31001913
- AT5G12420: involved in, IEP PMID:30729606
- AT5G14920 (Gibberellin-regulated family protein): acts upstream of or within, IMP PMID:23378382
- AT5G17960: acts upstream of or within, IEP PMID:25590629
- AT5G21100: involved in, IMP PMID:15883131
- AT5G21280: involved in, IEP PMID:31250033
- AT5G22270: involved in, IMP PMID:25330213
- AT5G23750: involved in, IEP PMID:25289013
- AT5G38820: involved in, IEP PMID:35377091
- AT5G44440: involved in, IMP PMID:27276217
- AT5G51110: acts upstream of or within, IMP PMID:25616872
- AT5G53380: involved in, IEP PMID:30729606
- AT5G55580: acts upstream of or within, IMP PMID:25393651
- AT5G65300: involved in, IEP PMID:33281837; IMP PMID:33281837
- AtATG18a (Transducin/WD40 repeat-like superfamily protein): involved in, IEP PMID:19587533
- ATCES1: acts upstream of or within, IMP PMID:25619405 | involved in, IEA
- ATCHR12: acts upstream of or within, IMP PMID:17605754
- ATMAP4K ALPHA1: acts upstream of or within, IEP PMID:12376626
- ATSAC1B: involved in, IEP PMID:12805586
- ATSRL1: acts upstream of or within, IMP PMID:12047626
- ATU2AF65A: involved in, IDA PMID:40744648
- AVP1: acts upstream of or within, IMP PMID:11572991
- BAG4: acts upstream of or within, IMP PMID:16636050
- BGLU18: acts upstream of or within, IEP PMID:16990135
- BPG2: acts upstream of or within, IMP PMID:27444988
- BSK5: involved in, IMP PMID:22982312
- BT2: involved in, IEP PMID:15316289
- BT3: involved in, IEP PMID:15316289
- BT4: involved in, IEP PMID:15316289
- bZIP1 (basic leucine-zipper 1): acts upstream of or within, IMP PMID:21938515
- BZIP24: acts upstream of or within, IDA PMID:19248824; IEP PMID:19248824
- C2: involved in, IDA PMID:23550829
- CAM9 (calmodulin 9): acts upstream of or within, IMP PMID:18643966
- CAMBP25: acts upstream of or within, IMP PMID:15086802
- CAX1 (cation exchanger 1): acts upstream of or within, IMP PMID:14583601
- CBL1 (calcineurin B-like protein 1): acts upstream of or within, IEP PMID:12897256; IMP PMID:12897256
- CBL5: acts upstream of or within, IMP PMID:20077023
- CDPK6: acts upstream of or within, IMP PMID:20497378
- CHIA: acts upstream of or within, IEP PMID:19420714
- ChiC: acts upstream of or within, IEP PMID:21390509
- CHIP (carboxyl terminus of HSC70-interacting protein): acts upstream of or within, IEP PMID:16640601
- ChlAKR: acts upstream of or within, IEP PMID:19616008 | involved in, IEP PMID:19616008
- CIPK1: acts upstream of or within, IMP PMID:17092313
- CIPK9: acts upstream of or within, IEP PMID:17486125
- COAD: acts upstream of or within, IMP PMID:18621975
- COB: acts upstream of or within, IMP PMID:18436742
- COR15A: involved in, IEP PMID:9668134
- CPK32: acts upstream of or within, IEP PMID:16299177
- CPL1: acts upstream of or within, IMP PMID:12149434
- CPL3: involved in, IEP PMID:16905668; IEA
- CPL4: involved in, IEP PMID:16905668; IEA
- CR88: acts upstream of or within, IMP PMID:19148673
- CRCK1: involved in, IEP PMID:15292241
- CSD1: acts upstream of or within, IEP PMID:19148671
- CSD2: involved in, IEP PMID:34260941
- CSDP1: involved in, IEP PMID:17169986
- CSLD5: acts upstream of or within, IMP PMID:20409003
- CYN: acts upstream of or within, IEP PMID:21494323
- CYP709B3: acts upstream of or within, IMP PMID:24164720
- CYT1: acts upstream of or within, IMP PMID:16263910
- CZF1: involved in, IGI with CZF1, SZF1 PMID:17609218; IEA
- DELTA-OAT: involved in, IDA PMID:9576796
- DREB19: acts upstream of or within, IMP PMID:21069430
- DRT111: involved in, IEP PMID:32123040
- DWA3: acts upstream of or within, IMP PMID:21421380
- EARLI1: acts upstream of or within, IMP PMID:21556912
- ECIP1: acts upstream of or within, IMP PMID:21631530
- ECT8 (evolutionarily conserved C-terminal region 8): involved in, IEP PMID:38835286
- EDL3 (EID1-like 3): acts upstream of or within, IMP PMID:21831845
- EGY3: involved in, IEP PMID:34260941
- EIN2: acts upstream of or within, IMP PMID:17533512; IMP PMID:21631530
- emb1138: involved in, IMP PMID:22576849
- emb1579: involved in, IEP PMID:24009530; IMP PMID:24009530
- EMB2016: acts upstream of or within, IMP PMID:33843075
- ERD6: acts upstream of or within, IEP PMID:19901034
- ERD7: acts upstream of or within, IEP PMID:12785063
- ERD9 (Glutathione S-transferase family protein): acts upstream of or within, IMP PMID:22095046
- ERF53: acts upstream of or within, IEP PMID:22095047
- ESL1: acts upstream of or within, IEP PMID:19901034
- ETR1: acts upstream of or within, IEP PMID:15044023
- FAR1: acts upstream of or within, IEP PMID:20571114
- FAR4: acts upstream of or within, IEP PMID:20571114
- FAR5: acts upstream of or within, IEP PMID:20571114
- FBS1: acts upstream of or within, IEP PMID:22325883
- Fes1A: acts upstream of or within, IMP PMID:20536787
- FUS6: acts upstream of or within, IEP PMID:12376626
- FUT4: acts upstream of or within, IMP PMID:24127514; IGI with FUT6 PMID:24667545
- FUT6: acts upstream of or within, IMP PMID:24127514; IGI with FUT4 PMID:24667545
- G2484-1: involved in, IMP PMID:37676567
- GA2OX7: acts upstream of or within, IGI with DDF1 PMID:18643985
- GAMMA CAL1: acts upstream of or within, IGI with GAMMA CAL1 PMID:21695426 | involved in, IEA
- GAMMA CAL2: acts upstream of or within, IGI with GAMMA CAL1 PMID:21695426 | involved in, IEA
- GLX2-1: acts upstream of or within, IMP PMID:24760003
- GolS1: acts upstream of or within, IMP PMID:18502973 | involved in, IEP PMID:11846875
- GolS2: acts upstream of or within, IMP PMID:18502973 | involved in, IEP PMID:11846875
- GR-RBP2: involved in, IMP PMID:17376161; IBA; IEA
- GR-RBP6: involved in, IEP PMID:16207746; IBA
- GRP4: acts upstream of or within, IMP PMID:16207746 | involved in, IEA
- GRP7 (cold, circadian rhythm, and rna binding 2): involved in, IEP PMID:16207746
- HA4: acts upstream of or within, IMP PMID:11532165
- HB-1: acts upstream of or within, IEP PMID:16055682
- HB17: acts upstream of or within, IMP PMID:28358040
- HD2C: acts upstream of or within, IMP PMID:16553900
- HDA6: acts upstream of or within, IMP PMID:20519338
- HHP1: acts upstream of or within, IEP PMID:16263907
- HK2: acts upstream of or within, IEP PMID:18077346 | involved in, IEA
- HK3: acts upstream of or within, IEP PMID:18077346 | involved in, IEA
- HKL1: acts upstream of or within, IEP PMID:17234224
- HKL3: acts upstream of or within, IEP PMID:17234224
- HKT1: acts upstream of or within, IGI with SOS3 PMID:11698666; IMP PMID:12727868
- HSP81-2: acts upstream of or within, IMP PMID:19148673
- IMPA-1: involved in, IMP PMID:37676567
- IMPA-2: involved in, IMP PMID:37676567
- ITN1: acts upstream of or within, IMP PMID:18643991
- J3 (DNAJ homologue 3): acts upstream of or within, IMP PMID:20418496
- JAL31: involved in, IDA PMID:37789617
- JAL33 (Mannose-binding lectin superfamily protein): involved in, IDA PMID:37789617
- JAL34: involved in, IDA PMID:37789617
- KT1: acts upstream of or within, IMP PMID:15347782
- LACS7: acts upstream of or within, IEP PMID:16256065
- LBD11: involved in, IEP PMID:39789847
- LEA3: involved in, IEP PMID:22127738
- LSU1: involved in, IEP PMID:25628631
- LSU2 (response to low sulfur 2): involved in, IEP PMID:25628631
- LTI65 (CAP160 protein): acts upstream of or within, IEP PMID:16463099
- LTI78: acts upstream of or within, IEP PMID:16463099 | involved in, IEP PMID:12694590; IEP PMID:21374086; IEP PMID:21832142; IEP PMID:22627139; 3 more
- LTP4: acts upstream of or within, IEP PMID:20667964
- MAP18: acts upstream of or within, IEP PMID:20061304
- MAPKKK20: acts upstream of or within, IMP PMID:21969089
- MDA1: acts upstream of or within, IMP PMID:22905186
- MEKK1: acts upstream of or within, IEP PMID:10556579
- MKK2 (MAP kinase kinase 2): acts upstream of or within, IDA PMID:15225555; IGI with MPK6, MPK4 PMID:15225555; IMP PMID:15225555
- MKK9: acts upstream of or within, IMP PMID:18693252
- MKP1 (mitogen-activated protein kinase phosphatase 1): acts upstream of or within, IMP PMID:12456655
- MMP: involved in, IEP PMID:11726650
- MPK4: acts upstream of or within, IDA PMID:15225555
- MPK6: acts upstream of or within, IGI with MKK2 PMID:15225555
- MSS1: acts upstream of or within, IEP PMID:22041897
- MYB12: acts upstream of or within, IMP PMID:27033553
- MYB15: involved in, IMP PMID:19161942
- MYB2: acts upstream of or within, IEP PMID:8312738
- MYBR1: acts upstream of or within, IMP PMID:18162593
- NAC083 (NAC domain containing protein 83): acts upstream of or within, IEP PMID:21673078
- NAC6: acts upstream of or within, IEP PMID:20113437 | involved in, IEP PMID:16359384; IEP PMID:19608714
- NFD4: acts upstream of or within, IMP PMID:17411438
- NFXL1 (NF-X-like 1): acts upstream of or within, IMP PMID:16905136
- NFXL2: involved in, IMP PMID:16905136
- NHD1: involved in, IMP PMID:24617758
- NHX1: acts upstream of or within, IMP PMID:10455050; TAS PMID:11500563
- NHX4: acts upstream of or within, IMP PMID:19306843
- NIG1: acts upstream of or within, IEP PMID:16962584
- NOA1: involved in, IMP PMID:17351048
- NPX1 (nuclear protein X1): involved in, IEP PMID:19759343
- NRP1: involved in, IEP PMID:20016941
- NSL1: acts upstream of or within, TAS PMID:16900325
- NTL8: acts upstream of or within, IMP PMID:18363782
- NTMC2T4: acts upstream of or within, IMP PMID:21252258
- NUDT7: acts upstream of or within, IEP PMID:16328543
- OS9: acts upstream of or within, IMP PMID:22328055
- OST1: acts upstream of or within, IDA PMID:15292193 | involved in, IEA
- OTS2 (Cysteine proteinases superfamily protein): acts upstream of or within, IGI with ULP1D PMID:18849491
- P40: acts upstream of or within, IEP PMID:16254930
- P5CR: acts upstream of or within, IEP PMID:8022935
- P5CS1: acts upstream of or within, IEP PMID:7773306
- PEN2: involved in, IEP PMID:21864294; IBA
- PEN3: involved in, IMP PMID:20088904; IEP PMID:21864294; IBA
- PFD3: acts upstream of or within, IMP PMID:19825635
- PFD5: acts upstream of or within, IMP PMID:19825635
- PGN: acts upstream of or within, IMP PMID:21653783
- PHB3: acts upstream of or within, IMP PMID:20068191
- PHT3;1: acts upstream of or within, IMP PMID:22937061 | involved in, IEA
- PHT3;2: acts upstream of or within, IMP PMID:22937061 | involved in, IEA
- PHT3;3 (phosphate transporter 3;3): acts upstream of or within, IMP PMID:22937061
- PI4K GAMMA 4: involved in, IDA PMID:23323832
- PIMT1: acts upstream of or within, IMP PMID:19011119
- PIP1B: acts upstream of or within, IMP PMID:12566583
- PK1: acts upstream of or within, IEP PMID:7828736 | involved in, IEA
- PLAT1: involved in, IMP PMID:25396746
- PLC1: acts upstream of or within, IEP PMID:7732004
- PLDALPHA3: acts upstream of or within, IMP PMID:18364466
- PMH1: acts upstream of or within, IMP PMID:18725370
- POM1: acts upstream of or within, IMP PMID:17156413
- POP2: acts upstream of or within, IMP PMID:23148892
- PP2CG1 (Protein phosphatase 2C family protein): acts upstream of or within, IMP PMID:22627139
- PPR40: acts upstream of or within, IMP PMID:18305213
- PRMT4B: involved in, IMP PMID:27676073
- PSRP2: involved in, IEP PMID:24220572
- PUM5: acts upstream of or within, IMP PMID:24666827
- RABG3E: acts upstream of or within, IMP PMID:14657401
- RAP2.4: acts upstream of or within, IEP PMID:20031913
- RAP2.6: acts upstream of or within, IEP PMID:20193749; IMP PMID:21069430
- Rap2.6L: acts upstream of or within, IMP PMID:21069430
- RAS1: involved in, IEP PMID:20212128
- RbcX1: acts upstream of or within, IEP PMID:21922322
- RCD1: acts upstream of or within, IMP PMID:17023541
- RCY1: acts upstream of or within, IDA PMID:12047626
- RD19: acts upstream of or within, IEP PMID:8325504
- RD20: acts upstream of or within, IEP PMID:10965948; IEP PMID:19467604
- RD22: acts upstream of or within, IEP PMID:8479424
- RHA2A: acts upstream of or within, IMP PMID:19286935
- RHC1A (RING-H2 finger C1A): acts upstream of or within, IMP PMID:29042542
- RLP28 (receptor like protein 28): involved in, IMP PMID:27099374
- RLP30: involved in, IMP PMID:27099374
- ROC4: acts upstream of or within, IMP PMID:18845687
- RPK1: involved in, IEP PMID:9112773
- RPN10: acts upstream of or within, IMP PMID:12671091
- RSR4: acts upstream of or within, IMP PMID:17227548
- S6K2: acts upstream of or within, IEP PMID:7828736 | involved in, IEA
- SAL1: acts upstream of or within, IMP PMID:11485991
- SAP18 (SIN3 associated polypeptide P18): acts upstream of or within, IMP PMID:16429262
- SAT32: acts upstream of or within, IMP PMID:19210750
- SDIR1 (RING/U-box superfamily protein): acts upstream of or within, IEP PMID:17573536
- SGF29a: acts upstream of or within, IMP PMID:21193996 | involved in, IEA
- SGF29b: acts upstream of or within, IMP PMID:21193996 | involved in, IEA
- SHD: acts upstream of or within, IMP PMID:19148673
- SIC: acts upstream of or within, IMP PMID:23071326
- SIP3: acts upstream of or within, IEP PMID:19187042
- SIS: acts upstream of or within, IMP PMID:20959419
- SK 11: acts upstream of or within, IMP PMID:22885737
- SK13: acts upstream of or within, IEP PMID:12376626
- SK42: acts upstream of or within, IEP PMID:12376626
- SKIP: acts upstream of or within, IEP PMID:19765229
- SLAH1: acts upstream of or within, IEP PMID:27397895
- SLAH3: acts upstream of or within, IEP PMID:27397895
- SNRK2.1: acts upstream of or within, IDA PMID:15292193
- SNRK2.10: acts upstream of or within, IDA PMID:15292193
- SNRK2.2: acts upstream of or within, IDA PMID:15292193 | involved in, IEA
- SNRK2.3: acts upstream of or within, IDA PMID:15292193 | involved in, IEA
- SNRK2.4: acts upstream of or within, IDA PMID:15292193; IDA PMID:22738204
- SNRK2.5: acts upstream of or within, IDA PMID:15292193
- SNRK2.7: acts upstream of or within, IDA PMID:15292193
- SOS1 (sodium proton exchanger, putative (NHX7) (SOS1)): acts upstream of or within, IMP PMID:10823923; IMP PMID:12239394; IEP PMID:17996020
- SOS2: acts upstream of or within, IMP PMID:9668136
- SOS5: acts upstream of or within, IMP PMID:12509519
- SOT12: acts upstream of or within, IEP PMID:20374532
- SR1: involved in, IEP PMID:25058458
- SRO1 (uncharacterized protein): acts upstream of or within, IMP PMID:19625634
- SRO5: acts upstream of or within, IEP PMID:16377568
- STRS2: acts upstream of or within, IMP PMID:18725370
- STT3A: acts upstream of or within, IMP PMID:12972670
- STZ: acts upstream of or within, IEP PMID:8662738
- SZF1: involved in, IGI with CZF1, SZF1 PMID:17609218; IEA
- TAG1: acts upstream of or within, IMP PMID:12114588
- TLP3 (tubby like protein 3): acts upstream of or within, IDA PMID:22751378
- TMAC2 (AFP2 (ABI five-binding protein 2) family protein): acts upstream of or within, IEP PMID:17195036
- TNO1: acts upstream of or within, IMP PMID:21521696 | involved in, IMP PMID:21521696
- TPPD: acts upstream of or within, IMP PMID:24800789
- TSPO: acts upstream of or within, IEP PMID:19548979
- TTL1: involved in, IMP PMID:16998088
- Tudor1: acts upstream of or within, IGI with Tudor2 PMID:20484005 | involved in, IMP PMID:20484005; IEP PMID:25205572; IMP PMID:25205572; IEA
- Tudor2: acts upstream of or within, IGI with Tudor1 PMID:20484005 | involved in, IEA
- UBP16: involved in, IEP PMID:23232097
- UGT71B6: acts upstream of or within, IEP PMID:16623908
- ULP1D: acts upstream of or within, IGI with OTS2 PMID:18849491
- UPS5: acts upstream of or within, IEP PMID:31862838; IMP PMID:31862838
- VAMP711: acts upstream of or within, IMP PMID:17101982
- VAMP713: acts upstream of or within, IMP PMID:17101982
- VAMP714: acts upstream of or within, IMP PMID:17101982
- VOZ1: acts upstream of or within, IEP PMID:30477148
- VOZ2: acts upstream of or within, IEP PMID:30477148
- VPS34: acts upstream of or within, IMP PMID:17521408
- WRKY25 (WRKY DNA-binding protein 25): acts upstream of or within, IMP PMID:18839316
- WRKY3: acts upstream of or within, IMP PMID:34351541
- WRKY33 (WRKY DNA-binding protein 33): acts upstream of or within, IMP PMID:18839316
- WRKY4: acts upstream of or within, IMP PMID:34351541
- WRKY57: acts upstream of or within, IMP PMID:22930734
- WRKY66: involved in, IEP PMID:36834483
- WSD1: involved in, IEP PMID:30729606
- XERICO: acts upstream of or within, IEP PMID:16792696
- YY1: involved in, IEP PMID:26961720

Genes annotated directly: involved in, IBA (12):
- AT1G07400 (HSP20-like chaperones superfamily protein)
- AT1G53540 (HSP20-like chaperones superfamily protein)
- AT1G54050 (HSP20-like chaperones superfamily protein)
- AT2G19310 (HSP20-like chaperones superfamily protein)
- AT2G29500 (HSP20-like chaperones superfamily protein)
- AT4G21870 (HSP20-like chaperones superfamily protein)
- AT5G37670 (HSP20-like chaperones superfamily protein)
- ATHSP22.0 (HSP20-like chaperones superfamily protein)
- HSP17.4 (heat shock protein 17.4)
- HSP17.6A (heat shock protein 17.6A)
- HSP17.6II (17.6 kDa class II heat shock protein)
- HSP18.2 (heat shock protein 18.2)

Shown not to apply (4):
- CTL2 (chitinase-like protein): involved in, IMP PMID:17156413
- ESK1 (trichome birefringence-like protein (DUF828)): involved in, IMP PMID:17316173
- AtRZ-1c (RNA-binding (RRM/RBD/RNP motifs) family protein with retrovirus zinc finger-like domain-containing protein): involved in, IEP PMID:20850334
- AtRZ-1b (RNA-binding (RRM/RBD/RNP motifs) family protein with retrovirus zinc finger-like domain-containing protein): involved in, IEP PMID:20850334

Further genes annotated to more specific terms (97):
AT3G45680, BPM1, NAC042, HVA22D, EBS5, AT3G49810, ATHAL3B, AT5G62460, RHL41, BGLU24, HVA22B, EGY1, PCAP1, CBL9, BGLU22, AT2G41130, STOP1, HVA22C, OCT6, AT3G56770, BPM4, LSM1B, ZF2, GSK1, LTL1,
AT3G18870, AT1G53210, AT2G42080, CBL10, SPI, EHD1, DIN2, CIPK16, ZF1, CP1, NCED3, CESA1, OCT5, AT1G61660, BPM6, PYK10, ASN2, CVL1, ZF3, BPM2, PTR3, HVA22A, GH9A1, SIGE, AT1G67580,
BZIP17, CAX9, BGLU19, GMII, SPR1, CIPK21, AT3G25910, CBL8, BGLU29, AT3G45410, BGLU32, UGT74E2, CBL7, SLT1, CBL3, SOS4, BPM3, AT2G34620, S1P, EMF1, emb1273, HAL3A, RCI3, BPM5, CEST,
SOS3, BGLU28, AT2G01900, BGLU27, SAP10, ATA27, BGLU33, TIL, BGLU31, QSOX1, RCI2A, BGLU21, BGLU25, NKS1, HVA22E, CSD3, LSM1A, CORI3, RABA1b, CBL2, P5CS2, CBL6
